Gene set: LINC01228
Species: Homo sapiens
Database: Enrichr library lncHUB lncRNA Co-Expression
Set type: genes whose expression correlates most with the named gene across public RNA-seq samples
Resource: https://amp.pharm.mssm.edu/lnchub/

Genes (100):
- DHX36 (DEAH-box helicase 36)
- RBM19 (RNA binding motif protein 19)
- MAGEF1 (MAGE family member F1)
- PSMD10 (proteasome 26S subunit, non-ATPase 10)
- EDDM13 (epididymal protein 13)
- TMTC3 (transmembrane O-mannosyltransferase targeting cadherins 3)
- EIF2B5 (eukaryotic translation initiation factor 2B subunit epsilon)
- KEAP1 (kelch like ECH associated protein 1)
- XXYLT1 (xyloside xylosyltransferase 1)
- USH1G (USH1 protein network component sans)
- RNF168 (ring finger protein 168)
- GPHB5 (glycoprotein hormone subunit beta 5)
- GPRC5D (G protein-coupled receptor class C group 5 member D)
- MYCL (MYCL proto-oncogene, bHLH transcription factor)
- GPC1 (glypican 1)
- RIT1 (Ras like without CAAX 1)
- ABCF3 (ATP binding cassette subfamily F member 3)
- BLMH (bleomycin hydrolase)
- SCN9A (sodium voltage-gated channel alpha subunit 9)
- ACKR3 (atypical chemokine receptor 3)
- PGD (phosphogluconate dehydrogenase)
- ACTL6A (actin like 6A)
- CYP4F3 (cytochrome P450 family 4 subfamily F member 3)
- ACAP2 (ArfGAP with coiled-coil, ankyrin repeat and PH domains 2)
- CES1 (carboxylesterase 1)
- RASSF9 (Ras association domain family member 9)
- G6PD (glucose-6-phosphate dehydrogenase)
- LRP12 (LDL receptor related protein 12)
- TBCCD1 (TBCC domain containing 1)
- AKR1C1 (aldo-keto reductase family 1 member C1)
- TRIM16 (tripartite motif containing 16)
- EIF4G1 (eukaryotic translation initiation factor 4 gamma 1)
- PIGX (phosphatidylinositol glycan anchor biosynthesis class X)
- RNF217 (ring finger protein 217)
- SRXN1 (sulfiredoxin 1)
- DCUN1D1 (defective in cullin neddylation 1 domain containing 1)
- BICD2 (BICD cargo adaptor 2)
- SLC7A8 (solute carrier family 7 member 8)
- SPAST (spastin)
- FYTTD1 (forty-two-three domain containing 1)
- MFN1 (mitofusin 1)
- GCLC (glutamate-cysteine ligase catalytic subunit)
- SLC7A11 (solute carrier family 7 member 11)
- C4orf17 (chromosome 4 open reading frame 17)
- TRIM16L (tripartite motif containing 16 like (pseudogene))
- TP63 (tumor protein p63)
- ADAM17 (ADAM metallopeptidase domain 17)
- YEATS2 (YEATS domain containing 2)
- CHST7 (carbohydrate sulfotransferase 7)
- HAS3 (hyaluronan synthase 3)
- ADAM23 (ADAM metallopeptidase domain 23)
- PSMD2 (proteasome 26S subunit ubiquitin receptor, non-ATPase 2)
- PCYT1A (phosphate cytidylyltransferase 1A, choline)
- GCLM (glutamate-cysteine ligase modifier subunit)
- OR5D14 (olfactory receptor family 5 subfamily D member 14)
- FXR1 (FMR1 autosomal homolog 1)
- ADCY3 (adenylate cyclase 3)
- AKR1B10 (aldo-keto reductase family 1 member B10)
- FAM237A (family with sequence similarity 237 member A)
- MARK1 (microtubule affinity regulating kinase 1)
- TRIT1 (tRNA isopentenyltransferase 1)
- ADH7 (alcohol dehydrogenase 7 (class IV), mu or sigma polypeptide)
- FBXO27 (F-box protein 27)
- P2RY1 (purinergic receptor P2Y1)
- CYP4F11 (cytochrome P450 family 4 subfamily F member 11)
- ABCA13 (ATP binding cassette subfamily A member 13)
- WNT7B (Wnt family member 7B)
- ATP11B (ATPase phospholipid transporting 11B (putative))
- SENP2 (SUMO specific peptidase 2)
- SOST (sclerostin)
- ABCC5 (ATP binding cassette subfamily C member 5)
- TMEM116 (transmembrane protein 116)
- MORC4 (MORC family CW-type zinc finger 4)
- NECTIN1 (nectin cell adhesion molecule 1)
- PKP1 (plakophilin 1)
- GLI2 (GLI family zinc finger 2)
- SDK1 (sidekick cell adhesion molecule 1)
- DVL3 (dishevelled segment polarity protein 3)
- PARL (presenilin associated rhomboid like)
- CFAP251 (cilia and flagella associated protein 251)
- ZNF639 (zinc finger protein 639)
- ME1 (malic enzyme 1)
- ATP1B3 (ATPase Na+/K+ transporting subunit beta 3)
- CAP1 (cyclase associated actin cytoskeleton regulatory protein 1)
- NFE2L2 (NFE2 like bZIP transcription factor 2)
- DIPK2A (divergent protein kinase domain 2A)
- LRRC4 (leucine rich repeat containing 4)
- OR11H6 (olfactory receptor family 11 subfamily H member 6)
- AKR1C3 (aldo-keto reductase family 1 member C3)
- CEP19 (centrosomal protein 19)
- JAKMIP3 (Janus kinase and microtubule interacting protein 3)
- SENP5 (SUMO specific peptidase 5)
- PTDSS1 (phosphatidylserine synthase 1)
- PANX2 (pannexin 2)
- ALDH3A1 (aldehyde dehydrogenase 3 family member A1)
- ABCC1 (ATP binding cassette subfamily C member 1 (ABCC1 blood group))
- KPNA4 (karyopherin subunit alpha 4)
- ALG3 (ALG3 alpha-1,3- mannosyltransferase)
- RNF7 (ring finger protein 7)
- SLC35G1 (solute carrier family 35 member G1)
